LINC03122 (Homo sapiens): relations recorded in MSigDB transcription factor motif sets

LINC03122 has its expression controlled by ATP12A; CEBPA; FOXA1; FOXA2; FOXF2; FOXJ1; FOXJ2; FOXL1; FOXO3; FOXO4; FOXQ1; GATA1; GTF2A1; GTF2A2; HNF1A; HOXA4; LEF1; MAZ; MECOM; MEF2A; MYB; PRRX2; SOX5; SRY; STAT4.
LINC03122 has its expression controlled by STAT6; VSX1.